GOBP_NEGATIVE_REGULATION_OF_EPIDERMAL_GROWTH_FACTOR_ACTIVATED_RECEPTOR_ACTIVITY
Mus musculus, MSigDB 2026.2.Mm, GO biological process

negative regulation of epidermal growth factor-activated receptor activity

Exact source: GO:0007175

Members (9):
Chmp6 Errfi1 Gprc5a Socs4 Socs5 Tsg101 Vps25 Zfyve28 Zgpat
